Clostridioides difficile R20291: curated Gene Ontology annotations
Source: UniProt-GOA
Evidence codes: ISS sequence or structural similarity

4-hydroxyphenylacetate decarboxylase activity (molecular function, GO:0043722)
- hpdB (4-hydroxyphenylacetate decarboxylase glycyl radical subunit): enables, ISS
- hpdC (4-hydroxyphenylacetate decarboxylase small subunit): enables, ISS

glycyl-radical enzyme activating activity (molecular function, GO:0043364)
- hpdA (4-hydroxyphenylacetate decarboxylase activating enzyme): enables, ISS
